TMC5 (Homo sapiens): relations recorded in curated interaction databases

TMC5 interacts with CIB1 (BioGRID) [PMID 33961781]; EP300 (BioGRID) [PMID 33742100]; NUMBL (BioGRID) [PMID 21988832]; TRIM25 (BioGRID) [PMID 29117863].